Disease: CHILD syndrome
Species: Danio rerio
Database: Alliance of Genome Resources disease annotations
Description: A syndrome characterized by congenital hemidysplasia, ichythyosiform erythrodema, and limb defects that has material basis in heterozygous mutation in the NSDHL gene on chromosome Xq28.
Identifier: DOID:0111822
Synonyms: CHILD nevus; congenital hemidysplasia with ichthyosiform erythroderma and limb defects; congenital hemidysplasia with ichthyosiform nevus and limbs defects; unilateral ichthyosiform erythroderma, with ipsilateral malformations, especially absence deformity of limbs
Parent terms: is a autosomal recessive congenital ichthyosis; is a X-linked dominant disease; is a syndrome; is a Congenital Limb Deformities; is a Multiple Abnormalities
Evidence codes: IEA electronic annotation

Associated genes (1):
- nsdhl (NAD(P) dependent 3-beta-hydroxysteroid dehydrogenase NSDHL): implicated via orthology, IEA based on NSDHL (Hsa)
